microRNA set: sprouting angiogenesis
Species: Homo sapiens
Database: miEAA, miRPathDB GO Biological process mature

microRNAs (29):
- hsa-miR-146a-5p
- hsa-miR-218-5p
- hsa-miR-133b
- hsa-miR-200b-3p
- hsa-miR-155-5p
- hsa-miR-17-3p
- hsa-miR-107
- hsa-miR-125a-5p
- hsa-miR-200c-3p
- hsa-miR-203a-3p
- hsa-miR-140-5p
- hsa-miR-206
- hsa-miR-144-3p
- hsa-miR-503-5p
- hsa-miR-101-3p
- hsa-miR-1277-3p
- hsa-miR-9-5p
- hsa-miR-126-3p
- hsa-miR-29a-3p
- hsa-miR-128-1-5p
- hsa-miR-103a-3p
- hsa-miR-296-5p
- hsa-miR-132-3p
- hsa-miR-124-3p
- hsa-miR-199a-3p
- hsa-miR-7-1-3p
- hsa-miR-152-3p
- hsa-miR-31-5p
- hsa-miR-26a-5p
